Organism: Saccharomyces cerevisiae S288C
Source: Gene Ontology annotations
Aspect: cellular component
Evidence codes: IDA direct assay

Genes annotated directly (2):
- BIL2 (Bil2p): located in, IDA PMID:33634134
- BUD6 (formin-mediated actin nucleation enhancer): located in, IDA PMID:30076201

Further genes annotated to more specific terms (1):
- CDS1 (phosphatidate cytidylyltransferase)

GO term: secretory vesicle
A cytoplasmic, membrane bound vesicle that is capable of fusing to the plasma membrane to release its contents into the extracellular space.
Identifier: GO:0099503
Parent terms: is a cytoplasmic vesicle
Child terms with annotated genes: exocytic vesicle (1)
